# Uncontrolled hypertension

Organism: Homo sapiens
Source: DisGeNET, all sources
Class: Disease or Syndrome

Score below 0.1, mostly text-mined (14):
- REN (renin)
- SHBG (sex hormone binding globulin)
- SELENBP1 (selenium binding protein 1)
- CCHCR1 (coiled-coil alpha-helical rod protein 1)
- AGT (angiotensinogen)
- ALB (albumin)
- KLK3 (kallikrein related peptidase 3)
- DBP (D-box binding PAR bZIP transcription factor)
- CFH (complement factor H)
- LEP (leptin)
- SARS1 (seryl-tRNA synthetase 1)
- SLC5A2 (solute carrier family 5 member 2)
- WASF1 (WASP family member 1)
- SARS2 (seryl-tRNA synthetase 2, mitochondrial)

UMLS: C1868885
